GO term: nucleate erythrocyte differentiation
Species: Rattus norvegicus
Database: Gene Ontology annotations
Description: The process in which a myeloid precursor cell acquires specializes features of an erythrocyte with a nucleus, as found in non-mammalian vertebrates such as birds.
Identifier: GO:0043363
Synonyms: nucleate RBC differentiation; nucleate red blood cell differentiation
Parent terms: is a erythrocyte differentiation
Aspect: biological process
Evidence codes: IEA electronic annotation; ISO sequence orthology

Genes annotated directly (1):
- Bap1 (BRCA1 associated deubiquitinase 1): involved in, IEA; ISO
